Organism: Homo sapiens
Source: Rat Genome Database disease ontology annotations
Evidence codes: IAGP association of genotype and phenotype

Genes annotated directly (1):
- WNT10B (Wnt family member 10B): IAGP from ClinVar; IAGP from OMIM; IAGP from ClinVar PMID:25741868

Disease: Selective Tooth Agenesis 8
Identifier: DOID:9001843
Synonyms: STHAG8
Parent terms: is a tooth agenesis
